GO term: DNA polymerase processivity factor activity
Species: Dictyostelium discoideum
Database: Gene Ontology annotations
Description: An enzyme regulator activity that increases the processivity of polymerization by DNA polymerase, by allowing the polymerase to move rapidly along DNA while remaining topologically bound to it.
Identifier: GO:0030337
Synonyms: processivity clamp
Parent terms: is a enzyme activator activity
Aspect: molecular function
Evidence codes: IBA biological aspect of ancestor; IEA electronic annotation; ISS sequence or structural similarity

Genes annotated directly (2):
- pcna (proliferating cell nuclear antigen): enables, IEA; ISS; IBA
- DDB_G0276867 (proliferating cell nuclear antigen family protein): enables, IEA; IBA
